Organism: Mus musculus
Source: Enrichr library MGI Mammalian Phenotype 2017
Set type: genes associated with a phenotype

Genes (28):
Basp1, Chrng, Chst14, Cpeb4, Csf1, Dscam, Ebf2, Foxp2, Gdap1, Grn, Hnrnpab, Islr2, L1cam, Lrrk2, Ltn1, Mbd5, Mboat7, Nmnat2, Ntrk1, Plxna4, Robo1, Robo2, Sema5b, Sema6a, Sez6,
Sorcs2, Srrm4, Zic2

Set: MP:0008415 abnormal neurite morphology
